Organism: Homo sapiens
Source: Probes & Drugs

Targets (9):
- CCNA2 (cyclin A2): biochemical pActivity 5.96
- CCNH (cyclin H): biochemical pActivity 6.71
- CCNK (cyclin K): biochemical pActivity 6.85
- CCNT1 (cyclin T1): biochemical pActivity 6.78
- CDK12 (cyclin dependent kinase 12): biochemical pActivity 6.85
- CDK13 (cyclin dependent kinase 13): biochemical pActivity 6.62
- CDK2 (cyclin dependent kinase 2): biochemical pActivity 5.96
- CDK7 (cyclin dependent kinase 7): biochemical pActivity 6.71
- CDK9 (cyclin dependent kinase 9): biochemical pActivity 6.78

Compound: PD224622
